# Chronic hepatitis C virus genotype 1

Organism: Homo sapiens
Source: DisGeNET, all sources
Class: Disease or Syndrome

Score below 0.1, mostly text-mined (8):
IFNL3, EPO, IFNA2, SCARB1, CD81, DPP4, GPT, TRIO

UMLS: C3805156
